# phosphatidylinositol 3-kinase complex, class III, type I

Organism: Candida albicans SC5314
Source: Gene Ontology annotations
Aspect: cellular component
Evidence codes: IBA biological aspect of ancestor

A class III phosphatidylinositol 3-kinase complex that is involved in autophagy. In budding yeast, this complex consists of Vps30p, Vps34p, Apg14p and Vps15p.

Genes annotated directly (3):
- CAALFM_C402670WA (beclin 1): part of, IBA
- VPS34 (phosphatidylinositol 3-kinase): part of, IBA
- VPS15 (ubiquitin-binding serine/threonine protein kinase): part of, IBA

Identifier: GO:0034271
Synonyms: autophagy-specific phosphatidylinositol 3-kinase (PtdIns3K) complex
Parent terms: is a phosphatidylinositol 3-kinase complex, class III
